Organism: Canis lupus familiaris
Source: Gene Ontology annotations
Aspect: biological process
Evidence codes: IBA biological aspect of ancestor; IEA electronic annotation

Genes annotated directly (2):
- NALF1 (NALCN channel auxiliary factor 1): involved in, IEA
- UNC80 (unc-80 homolog, NALCN channel complex subunit): involved in, IBA

Further genes annotated to more specific terms (2):
GBA1, NPY2R

GO term: regulation of neuronal action potential
Any process that modulates the frequency, rate or extent of action potential creation, propagation or termination in a neuron. This typically occurs via modulation of the activity or expression of voltage-gated ion channels.
Identifier: GO:0098908
Parent terms: is a regulation of transmission of nerve impulse; is a regulation of action potential
Regulates: regulates neuronal action potential
Child terms with annotated genes: negative regulation of neuronal action potential (1); positive regulation of neuronal action potential (1)
